regulation of binding of sperm to zona pellucida
Macaca mulatta, Gene Ontology annotations

Any process that modulates the frequency, rate or extent of binding of sperm to the zona pellucida.

Identifier: GO:2000359
Parent terms: is a regulation of cellular process
Regulates: regulates binding of sperm to zona pellucida
Child terms with annotated genes: negative regulation of binding of sperm to zona pellucida (2)
Aspect: biological process
Evidence codes: IEA electronic annotation

Genes annotated directly (1):
- PAEP (progestagen associated endometrial protein): involved in, IEA

Further genes annotated to more specific terms (2):
ASTL, ZP4
